Mouse 293 CA3
Mus musculus, Enrichr library Allen Brain Atlas 10x scRNA 2021

Set type: marker genes of a cell type
Resource: https://portal.brain-map.org/

Up-regulated or higher (417):
Aamdc, Nectin1, Naa15, Rgmb, Acvr2a, Eno1, Lats1, Snx13, Cacna1i, Gm20696, Klhl24, Kri1, Pxdn, Rab21, Sema4b, Fam13c, Gm42439, Arhgap15, Bag4, Wscd1, Rchy1, Srsf9, Tigd2, Unc5a, Arhgef17,
Sar1b, AI314180, Cand1, Slf2, Fbxo38, Vma21, Socs2, Asphd2, Ift74, Srp54a, Thap2, Add3, Gpbp1, Rnf32, Rhot1, Sfmbt1, Rasa1, GM26652, Kcnc3, Fhit, Ndufa3, Chtf8, Dalrd3, Nectin3, Ints3,
Kdm5d, Fip1l1, Efnb3, Plekha3, Samd14, GM26733, Ptdss2, Sft2d1, Gm13830, Csnk2a1, Lrrc8d, Camkmt, Ankra2, Ppp6r2, Gstz1, Cops2, Mtmr4, Rnf41, Dennd6a, Ralgps2, Mcfd2, Ccdc148, Krt10, Flrt3, Gyg1,
Rpl31, Spryd7, Cyfip1, Ahdc1, Tmem242, Ppp2r3a, Mrps15, Crtc1, Phaf1, Kdm5b, Ago1, Amer2, Atp5mk, Hadha, Susd6, Prmt7, Chd4, Nolc1, Gm9801, Tmem63b, Srsf10, Mrps34, Cpt1c, Zmym2, Sfswap,
Polr1f, Tmem59l, Dhx30, Rnf10, Odf2, Dhdds, Fyco1, Ckap5, Lrrc28, Slc30a6, Pdss2, Cep68, Dcaf12l1, Pdlim7, Arhgef6, Man2a2, Ccdc43, Cbll1, Tyw1, Crtc3, Hap1, Kpnb1, GM26836, Zscan18, Nprl3,
Snrpd3, Wdr6, Carf, Arhgef25, Zmat1, Setd2, Kansl3, Nrbp2, Mtfp1, Brd2, Mgat4a, C9orf72, Ppp1r13b, Polr2i, Srr, Supt6, Ssr3, Pcdh20, Tada2b, Actr10, Xbp1, Clmn, Gm39469, Cpd, Prdm8,
Plagl1, Adam11, Ipo7, Ptpro, Ptov1, Akirin1, Ryk, Timmdc1, Kndc1, Rfwd3, Pusl1, Ctr9, Cwc15, Xrn1, Snx1, Traf3, C2cd3, St7l, Drg1, Stard7, Sec23b, Ap1g1, Abca8b, Mindy3, Synrg,
Lztfl1, Tmem19, Cetn3, Chic1, Mix23, Shoc2, Pccb, Zmym1, Doc2b, Dnal1, Tcerg1l, Vdac3, Clint1, Abhd17b, Zfp282, Wdr77, Tcp11l1, Ube2g2, Tead1, Pgam5, Upf2, Akap13, Nexmif, Polr2g, Dync2h1,
Gm37240, Ubr5, Cd24a, Map4k3, Thap3, Zfc3h1, Stk3, Agpat5, Hspa13, Pdk2, Prkaa1, Glt8d1, Slc30a1, Bbof1, Ddhd2, Mfap3, Tfcp2, Ldah, Fgfr1, Lman2l, Naa38, Agfg2, Klhl12, 2900026A02Rik, Rad17,
Rnf19a, Sec16a, Tbc1d19, Cfap97, Ndufc2, Fah, Fndc3a, Lin7c, Rab27a, Pcbp3, Xtbd1, Ehmt1, Dicer1, Clpx, Slit1, Sh3bp5, Slc41a1, Cfap418, Zfp207, Kbtbd11, Traf5, GM26804, Rnf182, Anp32b, Mettl15,
Eny2, Cdc73, Zfp949, Zfp664, Ssb, Ypel5, Tceal6, Crebzf, Uxs1, Pcdh1, Aldh3a2, Slc6a15, Strap, Kdm2b, Zfp738, Ccdc106, Pnpla7, Ankrd13c, Zdbf2, Slc4a7, Yme1l1, Prdm11, Oprl1, Kpna4, Bbx,
Mesd, Myef2, Mink1, Mmd2, Mtln, Slc50a1, Pnpt1, Arel1, Pcnx1, Frmpd3, Lrrn2, Chmp5, Kdm2a, Tmed5, Laptm4a, Eef1b2, Imp3, Taf1b, Bicral, Fkrp, Palmd, Borcs6, Aqp11, Mettl23, Psmd5,
Chrna7, Rspry1, Dstyk, Gtf3c4, Prps1, Rnf128, Snd1, Gm9885, Micu1, Fam171a1, Rerg, Capns1, Cep20, Hdlbp, Sipa1l3, B230217C12Rik, Ip6k2, Rps15a, Lims1, Nudt16l1, Crym, CYHR1, Orc4, Ksr1, Pard3,
Amfr, Tpp1, Tgfbr3, Oscp1, Slmap, Ist1, Phactr2, Atp5f1c, Dad1, Clip4, Gpkow, Alg10, Zbtb20, Stk4, Vps13d, Daam1, Klhl26, Stim1, Tug1, Lrrc58, Nr4a3, Nr2c2, Poglut1, Ezh1, Vgll3,
Nrp2, Mdp1, Nup35, Slc9a1, Sin3a, Rpp21, Ndufb11, Dbn1, Ccnl2, Mmut, Prpf6, Rbm5, Dennd10, Cpne2, Ube2j1, Uso1, Stim2, Rmdn3, Faah, Orai2, Ptpn12, Trim41, Tasor, Ttc8, Parp8,
Wwp2, Thsd4, Numa1, Map2k2, Bod1l, Rpl36al, Leng8, Gm38393, Cpeb1, Cnot2, Tnfrsf21, Rbm27, Cblb, Popdc3, Tia1, Porcn, AI597479, Pnck, Rbck1, Dcaf8, Gon4l, Me1, Nt5c2, Fbxo36, Camta2,
Fam117b, Magee1, Apmap, Ak4, Atad2b, Thoc2, Parn, Antkmt, Smad5, Dock11, Tut4, Eif2s3y, Rbm4b, Ipo4, Amigo2, Prpf4b, Prkdc

Down-regulated or lower (11):
Asap1 Cacnb4 Dgki Dpp10 Efhd2 Epha5 Frmd5 Gabra1 Kcnh7 Ntm Tspan5
